Organism: Rattus norvegicus
Source: Reactome, Enrichment Map gene sets
Note: members projected from human orthologs

Genes (44):
- Adrm1 (ADRM1 26S proteasome ubiquitin receptor)
- Cbfb (core-binding factor subunit beta)
- Ep300 (EP300 lysine acetyltransferase)
- Mdm2 (MDM2 proto-oncogene)
- Psma1 (proteasome 20S subunit alpha 1)
- Psma2 (proteasome 20S subunit alpha 2)
- Psma3 (proteasome 20S subunit alpha 3)
- Psma4 (proteasome 20S subunit alpha 4)
- Psma5 (proteasome 20S subunit alpha 5)
- Psma6 (proteasome 20S subunit alpha 6)
- Psma7 (proteasome 20S subunit alpha 7)
- Psmb1 (proteasome 20S subunit beta 1)
- Psmb2 (proteasome 20S subunit beta 2)
- Psmb3 (proteasome 20S subunit beta 3)
- Psmb4 (proteasome 20S subunit beta 4)
- Psmb5 (proteasome 20S subunit beta 5)
- Psmb6 (proteasome 20S subunit beta 6)
- Psmb6l1 (proteasome 20S subunit beta 6 like 1)
- Psmb7 (proteasome 20S subunit beta 7)
- Psmc1 (proteasome 26S subunit, ATPase 1)
- Psmc2 (proteasome 26S subunit, ATPase 2)
- Psmc3 (proteasome 26S subunit, ATPase 3)
- Psmc4 (proteasome 26S subunit, ATPase 4)
- Psmc5 (proteasome 26S subunit, ATPase 5)
- Psmc6 (proteasome 26S subunit, ATPase 6)
- Psmd1 (proteasome 26S subunit, non-ATPase 1)
- Psmd11 (proteasome 26S subunit, non-ATPase 11)
- Psmd12 (proteasome 26S subunit, non-ATPase 12)
- Psmd13 (proteasome 26S subunit, non-ATPase 13)
- Psmd14 (proteasome 26S subunit, non-ATPase 14)
- Psmd2 (proteasome 26S subunit ubiquitin receptor, non-ATPase 2)
- Psmd3 (proteasome 26S subunit, non-ATPase 3)
- Psmd6 (proteasome 26S subunit, non-ATPase 6)
- Psmd7 (proteasome 26S subunit, non-ATPase 7)
- Psmd8 (proteasome 26S subunit, non-ATPase 8)
- Rps27a (ribosomal protein S27a)
- Runx3 (RUNX family transcription factor 3)
- Smurf1 (SMAD specific E3 ubiquitin protein ligase 1)
- Smurf2 (SMAD specific E3 ubiquitin protein ligase 2)
- Src (SRC proto-oncogene, non-receptor tyrosine kinase)
- Tgfb1 (transforming growth factor, beta 1)
- Ubb (ubiquitin B)
- Ubbl1 (ubiquitin B like 1)
- Ubc (ubiquitin C)

Pathway: Regulation of RUNX3 expression and activity
Identifier: R-RNO-8941858.1
